Organism: Caenorhabditis elegans
Source: WormBase anatomy annotations

Genes expressed here (1):
- lin-12 (lin-12/Notch intracellular domain): uncertain, WBPaper00002277

Structure: Z1.pppap
post-embryonic cell of pedigree Z1.pppap
Identifier: WBbt:0007672
Parent terms: is a post-embryonic cell
